Transcription factor: ATF2 (activating transcription factor 2)
Species: Homo sapiens
Database: ChEA3 tissue library, muscle
Content: genes co-expressed with the factor in samples of this tissue

Co-expressed genes (300):
ITCH, SMAD5, ZNF148, RLF, ZNF292, CCNT1, ZNF644, ZZZ3, BBX, SP3, PHF3, ZDHHC17, CTDSPL2, RBM27, TRIM33, CREB1, ZNF451, ZNF12, PTAR1, ZBTB41, ERCC6L2, COG3, KDM5A, ZNF614, ARHGAP5,
DMXL1, WAPL, TENT2, CCNT2, AQR, PIKFYVE, ATP11B, NPAT, APPBP2, RBAK, RSBN1, QSER1, WRN, PJA2, POLI, RLIM, VPS54, PHIP, NSD3, CHD9, LEMD3, STAM2, UBXN7, SRPK2, ZNF484,
PDS5A, ZMYM4, PIK3C2A, DNAJB14, SF3B1, MIER3, PWWP2A, SBNO1, DCAF17, FOXN2, FNDC3A, PPP4R2, PIBF1, SPICE1, RO60, LIN7C, ARID4B, PIK3CA, BRAF, MAP3K2, CSNK1G3, ARID2, ZNF227, FRS2, ZFR,
ALMS1, MKLN1, SENP6, BCLAF1, TBL1XR1, NFXL1, MIB1, RSF1, TRPM7, USP34, SENP1, RAPGEF6, BDP1, SKIL, WDR48, REST, LRP6, TPR, DENND4C, CEP192, VIRMA, ATM, NUFIP2, TASOR, RAB3GAP2,
CDC73, ZFYVE16, G2E3, ZNF654, TOPORS, ZNF260, MTX3, MON2, AHCTF1, CAND1, PRKD3, ZNF800, CPLANE1, TNKS, RAB33B, ZNF184, AFF4, SCAF11, LCORL, SHOC2, ANKRD17, LTN1, CDK13, PKN2, NF1,
GDAP2, SUDS3, SETX, ZMYM2, SMC5, CEP295, ANKRD13C, PRMT9, ARFGEF1, MFAP3, INTS2, HEATR5B, CEP97, MAN1A2, DCP2, ACAP2, ZNF510, LATS1, GOLGB1, CEP57, PAPOLG, TASOR2, PPP4R3B, ZNF254, ZNF805,
SMARCAD1, ZNF134, AKAP10, PHF14, ZNF81, KIAA1586, OTULIN, CEP120, ZNF627, ATP7A, ZNF624, MARCHF7, NEK1, CENPC, ZBTB11, PDZD8, PBRM1, ZNF649, CHM, SENP5, NBN, AKAP11, RBM39, TTC3, SLC30A6,
CEP290, ETNK1, ZFP30, TGS1, BACH1, RELCH, RC3H2, LPGAT1, NUP54, LRRC58, DMTF1, PDS5B, TLK2, SPOPL, BRWD3, POLK, MINDY2, ZNF770, TENT4B, ZDBF2, ASB7, TAOK1, ATF6, CILK1, ZMYM1,
UFL1, PGGT1B, ZNF84, MIER1, TRMT5, ODR4, RAB11FIP2, WASHC4, BRWD1, NIPBL, ATR, CEP162, POT1, PPP1R12A, ZKSCAN8, TRIP12, PHACTR2, ZBTB1, ZBTB35, ZBED6, SCLT1, SIKE1, EPC2, WDFY3, MAGI3,
MGA, SRBD1, ZNF625, AL109923.1, PTEN, KIF2A, FUBP1, TAF2, BIRC6, UBE2W, RPS6KC1, EVI5, ZNF417, ZC3H11A, LCA5, ZCCHC7, SMARCA5, ANKIB1, ATAD2B, CWC22, GNA13, TRMT11, ZNF606, PPWD1, CEP44,
PIAS1, DICER1, ZBTB10, N4BP2, AEBP2, ZSCAN12, USP45, KLHL28, SKIC3, ARRDC3, SENP7, MALT1, MIS18BP1, FHIP2A, AKT3, BTBD7, SEPSECS, PIK3C3, SOCS4, STAG1, R3HCC1L, MATR3, RBM12B, SP1, USPL1,
ATRX, ZNF226, ZNF112, BLTP3B, BAG5, MSH3, KDM4C, MLLT10, RNF19A, HELZ, ZNF277, AHI1, PTBP3, TBC1D23, XRN1, MPHOSPH9, CHD6, KATNBL1, ETAA1, ZNF638, EXOC5, SREK1, NPHP3, ERBIN, SPAST
